GO Biological Process Annotations 2023
Organism: Homo sapiens
Source: Harmonizome
curated annotations of genes with biological processes

## regulation of telomeric loop disassembly
Genes: RTEL1

## T-helper 17 cell chemotaxis
The directed movement of a T-helper 17 cell in response to an external stimulus. (Gene Ontology, GO_0035705)
Genes: CCR2

## glycerol biosynthetic process from pyruvate
The chemical reactions and pathways resulting in the formation of glycerol, 1,2,3-propanetriol, from other compounds, including pyruvate. (Gene Ontology, GO_0046327)
Genes: PCK1, PCK2

## peripheral nervous system myelin formation
The process in which the wraps of cell membrane that constitute myelin are laid down around an axon by an oligodendrocyte in the peripheral nervous system. (Gene Ontology, GO_0032290)
Genes: DICER1, NCMAP

## response to carbon monoxide
Any process that results in a change in state or activity of a cell or an organism (in terms of movement, secretion, enzyme production, gene expression, etc.) as a result of a carbon monoxide (CO) stimulus. (Gene Ontology, GO_0034465)
Genes: KCNMA1

## regulation of alkaline phosphatase activity
Any process that modulates the frequency, rate or extent of alkaline phosphatase activity, the catalysis of the reaction: an orthophosphoric monoester + H2O = an alcohol + phosphate, with an alkaline pH optimum. (Gene Ontology, GO_0010692)
Genes: GPLD1, MEF2C, SEMA4D, TGFB2

## maintenance of mitochondrion location
Any process in which a mitochondrion is maintained in a specific location within a cell and prevented from moving elsewhere. (Gene Ontology, GO_0051659)
Genes: ALB, ATP2A1

## regulation of testosterone biosynthetic process
Any process that modulates the frequency, rate or extent of testosterone biosynthetic process. (Gene Ontology, GO_2000224)
Genes: AKR1C3, DKKL1, WNT4

## negative regulation of DNA helicase activity
Genes: MNAT1

## pentose transmembrane transport
Genes: SLC5A1, SLC5A3

## maturation of 5S rRNA
Any process involved in the maturation of a precursor 5S ribosomal RNA (rRNA) molecule into a mature 5S rRNA molecule. (Gene Ontology, GO_0000481)
Genes: SART1

## protein localization to mitotic spindle
Genes: SACK1D

## nucleobase-containing small molecule catabolic process
The chemical reactions and pathways resulting in the breakdown of a nucleobase-containing small molecule: a nucleobase, a nucleoside, or a nucleotide. (Gene Ontology, GO_0034656)
Genes: ENTPD4, ENTPD7

## negative regulation of mRNA metabolic process
Any process that stops, prevents or reduces the frequency, rate or extent of mRNA metabolic process. (Gene Ontology, GO_1903312)
Genes: FMR1, PKP1, PKP3

## negative regulation of glial cell proliferation
Any process that stops or decreases the rate or extent of glial cell proliferation. (Gene Ontology, GO_0060253)
Genes: DICER1, HES1, NOTCH1, RNF10, SKI, SOX11

## response to arsenite ion
Genes: DHX36, VCP, ZFAND1

## negative regulation of integrin biosynthetic process
Any process that stops, prevents, or reduces the frequency, rate or extent of the chemical reactions and pathways resulting in the formation of integrins. (Gene Ontology, GO_0045720)
Genes: AKR1B1, TMEFF2

## bud dilation involved in lung branching
The process in which a bud in the lung increases radially. (Gene Ontology, GO_0060503)
Genes: BMP4

## tight junction organization
Genes: ACTG1, CLDN11, CLDN12, CLDN5, MPDZ, PATJ

## histone H4 deacetylation
The modification of histone H4 by the removal of one or more acetyl groups. (Gene Ontology, GO_0070933)
Genes: HDAC1, HDAC4, HDAC9

## protein kinase C deactivation
Any process resulting in the inhibition or termination of the activity of protein kinase C. (Gene Ontology, GO_0042313)
Genes: EDN1

## regulation of lysosome organization
Genes: GRN, IRGM, LAPTM4B, MCOLN1, PPP3CB, SCARB2

## negative regulation of aldosterone biosynthetic process
Any process that stops, prevents, or reduces the frequency, rate or extent of the chemical reactions and pathways resulting in the formation of aldosterone. (Gene Ontology, GO_0032348)
Genes: BMP2, BMP5, DKK3, REST

## regulation of CD86 production
Genes: IL33

## post-translational protein acetylation
The addition of an acetyl group to one or more amino acids in a protein, occurring after the protein has been completely translated and released from the ribosome. (Gene Ontology, GO_0034421)
Genes: DSCC1, ESCO1, ESCO2

## tripeptide transmembrane transport
Genes: SLC15A1

## selenocysteine biosynthetic process
The chemical reactions and pathways resulting in the formation of selenocysteine, an essential component of glutathione peroxidase and some other proteins. (Gene Ontology, GO_0016260)
Genes: SEPHS1, SEPHS2

## UDP-galactose transmembrane transport
The directed movement of UDP-galactose across a membrane into, out of or within a cell, or between cells, by means of some agent such as a transporter or pore. (Gene Ontology, GO_0072334)
Genes: SLC35A2, SLC35B1

## actin filament debranching
Genes: GMFB, GMFG

## venous blood vessel morphogenesis
The process in which the anatomical structures of venous blood vessels are generated and organized. Veins are blood vessels that transport blood from the body and its organs to the heart. (Gene Ontology, GO_0048845)
Genes: CCBE1, ENG, NOTCH1, PROX1, TBX20, VEGFA

